Organism: Homo sapiens
Source: KEA3, STRING library
Content: functional partners from STRING

Associated proteins (459):
A1BG-AS1, ACSF2, ADAT2, ADRA1D, ADSS1, AGL, AIF1, AIF1L, AKAP4, AKT1, AKT2, AKT3, ALDOA, ALG12, AMPD1, ANKRD23, AP3M2, AQP4, ARHGAP21, ARPC1A, ARPC2, ARPIN, ART3, ASTN1, ASTN2,
ATP1A4, ATP2A1, ATP5PF, ATP6V1A, AURKA, AURKB, AURKC, BLK, C10orf62, CABP1, CABP2, CABP4, CABP5, CABP7, CALB1, CALB2, CALM1, CALM2, CALM3, CALML3, CALML4, CALML5, CALML6, CALN1, CAMK1G,
CAMK4, CAPN3, CAPZB, CASQ1, CAVIN4, CCDC126, CCSER1, CCT6A, CCT6B, CDCA7L, CDK1, CDK10, CDK15, CDK16, CDK17, CDK18, CDK2, CDK3, CDK4, CDK5, CDK6, CDK7, CDK9, CDKL1, CDKL2,
CDKL4, CELF1, CELF2, CELF3, CELF4, CELF5, CELF6, CETN3, CFL2, CHCHD2, CIB2, CILP, CIMIP2B, CKM, CLXN, COPS4, COPS8, COPZ1, CORO1A, CORO1B, CORO1C, CORO2A, CORO2B, CORO6, CORT,
COX7A2, CPSF2, CRADD, CSK, CSNK1D, CSNK2A2, CTRC, CTSF, DERA, DGKZ, DIRC1, DLAT, DMRTA1, DOC2B, DRC8, EFCAB11, EFCAB13, EFCAB3, EFCAB6, EFCAB7, EFCAB9, EGFR, EIF3E, EIF3H, EIF3M,
ENO3, EPHA6, EPHX3, EPM2A, FAH, FAHD1, FAHD2A, FAHD2B, FAM174C, FBXO17, FERD3L, FIGNL1, FILIP1, FITM2, FLNC, FNDC1, FOCAD, FRK, FYN, GBE1, GBP5, GGT1, GGT2P, GGTLC3, GRB10,
GRM1, GUSB, GYG1, GYG2, GYS1, GYS2, HACD4, HCK, HERC3, HHATL, HK2, HK3, HLA-DQB2, HM13, HRC, HYCC1, IFNA14, IFNA7, IFNA8, IFNW1, IGF2BP2, IGF2BP3, IMMT, IMPA1, IP6K1,
IRAK4, ITPKA, JCAD, JPH1, KGD4, KIF1B, KLHDC1, KLHL31, KLHL40, KRABD2, LANCL2, LBX2, LDB3, LIMS1, LMTK3, LOXL1, LRGUK, LVRN, LYN, MACC1, MALSU1, MAP2K1, MAP2K2, MAP2K3, MAP2K4,
MAP2K5, MAP2K6, MAP3K8, MAPK1, MAPK10, MAPK11, MAPK12, MAPK13, MAPK14, MAPK3, MAPK8, MAPK9, MAPKAPK3, MAPT, MEA1, MEI1, METTL1, MICAL3, MKNK2, MOS, MRPL1, MRPL23, MRPS17, MSTN, MTNR1A,
MYBPC1, MYH1, MYH2, MYH6, MYH8, MYL1, MYL10, MYL11, MYL12A, MYL12B, MYL2, MYL3, MYL4, MYL5, MYL7, MYL9, MYLK4, MYO18A, MYOT, MYZAP, NADSYN1, NEK2, NEK3, NEK6, NEK7,
NFKBID, NHLRC1, NIM1K, NIPSNAP2, NKX2-4, NPHS1, NUP42, NUPR2, OCM, OCM2, OLAH, OXSR1, PAFAH1B3, PAK1, PAK2, PAK4, PANK2, PARP6, PARVG, PCED1B, PCK1, PCK2, PDGFD, PDHB, PDIK1L,
PDK2, PDPK1, PDPR, PDZRN4, PERM1, PFKFB1, PFKFB3, PFKFB4, PFKM, PGAM2, PGK1, PGK2, PGM1, PGM2, PGM3, PHKA1, PHKA2, PHKB, PHKG2, PIK3C2B, PIK3C3, PIK3CG, PIK3R3, PIM1, PIM2,
PIP5K1A, PIP5K1B, PKLR, PKMYT1, PLA2G2E, PLAAT5, PLAG1, PLCB4, PNCK, PNLIPRP1, POLR1E, POLR1F, POPDC1, POPDC2, PPARGC1B, PPCDC, PPDPFL, PPM1G, PPP1CA, PPP1CB, PPP1CC, PPP1R2, PPP1R3A, PPP1R3B, PPP1R3C,
PPP1R3D, PPP1R3E, PPP1R3F, PPP1R3G, PRDM8, PRKAA1, PRKAA2, PRKAB1, PRKAB2, PRKACA, PRKACB, PRKACG, PRKAG1, PRKAG2, PRKAG3, PRKAR1A, PRKAR2A, PRKX, PRPS1L1, PRPS2, PRRC2A, PSENEN, PSPH, PTPN1, PTPN2,
PTPRCAP, PVALB, PYGB, PYGL, PYGM, RAB25, RAB9B, RAPGEF5, RASSF8, RHBDL3, RILP, RILPL1, RNF34, RPL10A, RPS4X, RPS6KB1, RPS6KB2, RRAS2, RTN4, RYR1, SBK2, SCAI, SCGN, SEC23A, SEC24C,
SEC61G, SEPTIN14, SERGEF, SGK2, SGK3, SH3RF2, SHC3, SHD, SIGLEC10, SLC16A1, SLC17A3, SLC24A2, SLC27A2, SLC27A5, SLC27A6, SLC2A4, SLC35D3, SLC37A4, SMYD1, SNAP29, SOCS2, SPATA21, SPTBN5, SRC, STK16,
STK17B, STK24, STK25, STK26, STK3, STK31, STK32A, STK32B, STK39, STK4, STRADB, SUCLA2, SUMF2, SYN2, SYNPO2L, TALDO1, TBCB, TECRL, TEN1-CDK3, TIPE2, TMEM154, TMEM196, TMX4, TNNC1, TNNC2,
TPI1, TPM3, TRA2A, TSNAX, TSSK1B, TSSK2, TSSK3, TSSK4, TSSK6, TTLL1, TUBA1A, TUBA1B, TUBA1C, TUBA3C, TUBA3D, TUBA3E, TUBA4A, TUBA8, TUBD1, TUBG1, TUBG2, UGP2, ULK3, UQCRC2, VKORC1,
VOPP1, VSTM2A, VTI1B, VWC2, WARS1, YARS1, ZFX, ZFYVE9, ZNF713

Kinase: PHKG1 (phosphorylase kinase catalytic subunit gamma 1)
